# complement component C1 complex (GO:0005602)

Organism: Homo sapiens
Source: miEAA, GO Annotations indirect mature

microRNAs (2):
- hsa-miR-26b-5p
- hsa-miR-335-5p
